# MAPK interacting serine/threonine kinase family (MKNK)

Organism: Homo sapiens
Source: HGNC gene groups

References: PMID:30650992.

Members (2):
- MKNK2 (MAPK interacting serine/threonine kinase 2)
- MKNK1 (MAPK interacting serine/threonine kinase 1)

Identifier: HGNC group 3551
Parent terms: subgroup of CAMK kinase families
